Organism: Homo sapiens
Source: Harmonizome dataset GWASdb SNP-Phenotype Associations
Set type: phenotype
Association: gene-phenotype associations by manual GWAS curation
Measurement: genetic association by data aggregation from genome-wide association and other genetic association studies

Genes (24):
- DMD (dystrophin)
- SPOCK2 (SPARC (osteonectin), cwcv and kazal like domains proteoglycan 2)
- AGBL1 (AGBL carboxypeptidase 1)
- IL1RAPL1 (interleukin 1 receptor accessory protein like 1)
- CTNNA3 (catenin alpha 3)
- STXBP5 (syntaxin binding protein 5)
- PAMR1 (peptidase domain containing associated with muscle regeneration 1)
- GRHL2 (grainyhead like transcription factor 2)
- KLF12 (KLF transcription factor 12)
- CHST9 (carbohydrate sulfotransferase 9)
- FHIT (fragile histidine triad diadenosine triphosphatase)
- CYP2W1 (cytochrome P450 family 2 subfamily W member 1)
- CEP170 (centrosomal protein 170)
- PLXDC2 (plexin domain containing 2)
- TNK2 (tyrosine kinase non receptor 2)
- LOC100506457
- MAGI2 (membrane associated guanylate kinase, WW and PDZ domain containing 2)
- MLIP (muscular LMNA interacting protein)
- HIVEP3 (HIVEP zinc finger 3)
- BICC1 (BicC family RNA binding protein 1)
- CHST3 (carbohydrate sulfotransferase 3)
- RNF130 (ring finger protein 130)
- COL23A1 (collagen type XXIII alpha 1 chain)
- NIPA1 (NIPA magnesium transporter 1)

Set: bronchopulmonary sequestration
The presence of microscopic cystic masses of nonfunctioning pulmonary tissue that lack an obvious communication with the tracheobronchial tree. (Human Phenotype Ontology, HP_0010960)
Link: http://jjwanglab.org/gwasdb/gwasdb2/gwasdb2/go_trait/HP:0010960
